Organism: Schizosaccharomyces pombe
Source: PomBase single-locus phenotype annotations

Genes whose perturbation gives this phenotype (13):
- arp1 (centractin family actin-like protein Arp1): arp1delta (deletion, microscopy) PMID:25736293
- bqt1 (bouquet formation protein Bqt1): bqt1delta (deletion, microscopy) PMID:17632059
- dhc1 (dynein heavy chain, minus-end directed microtubule motor Dhc1): dhc1-d4 (unknown, Not assayed or wild type, microscopy) PMID:11907273; dhc1delta (deletion, microscopy) PMID:10855500; dhc1delta (deletion, microscopy) PMID:15509865; 2 more
- dic1 (meiotic dynein intermediate chain Dic1): dic1delta (deletion, microscopy) PMID:15509865
- dli1 (meiotic dynein intermediate light chain Dli1/Dil1): dli1delta (deletion, microscopy) PMID:20298435
- its3 (1-phosphatidylinositol-4-phosphate 5-kinase): its3-1 (amino_acid_mutation, Knockdown, microscopy) PMID:28292899
- jnm1 (dynactin complex subunit dynamitin): jnm1delta (deletion, microscopy) PMID:25736293
- mat2-Pi (silenced P-specific polypeptide Pi): mei1-B102 (unknown, Not assayed or wild type, microscopy) PMID:10855500
- mcp6: mcp6delta (deletion, microscopy) PMID:15654021
- mug5 (protein mug5): mug5delta (deletion, microscopy) PMID:25736293
- myo1 (myosin I myo1): myo1delta (deletion, microscopy) PMID:28292899
- num1 (dynein-anchoring factor Num1): mcp5deltaC (partial_amino_acid_deletion, Overexpression, microscopy) PMID:16585273; num1-deltaRU (amino_acid_deletion_and_mutation, Not assayed or wild type, microscopy) PMID:16624923; num1-deltaPH (partial_amino_acid_deletion, Not assayed or wild type, microscopy) PMID:16624923
- ssm4 (dynactin microtubule-binding subunit, p150-Glued Ssm4): ssm4-dC540 (partial_amino_acid_deletion, Not assayed or wild type, microscopy) PMID:25736293; ssm4delta (deletion, microscopy) PMID:15509865

Phenotype: abolished horsetail movement
A cellular process phenotype in which horsetail movement does not occur. Horsetail movement is the oscillatory movement of the nucleus that takes place during meiotic prophase I.
Identifier: FYPO:0000927
Synonyms: absent horsetail movement; dynein-driven meiotic oscillatory nuclear movement abolished; horsetail movement abolished; horsetail nuclear movement abolished
Parent terms: is a abnormal horsetail movement
